Organism: Homo sapiens
Source: Harmonizome dataset GO Biological Process Annotations 2025
Set type: biological process
Association: gene-biological process associations from curated gene annotations
Measurement: association by literature curation

Genes (54):
KAT5, ERCC5, DDB2, LIG4, POLA1, SLC30A9, POLL, XPC, POLG2, SIRT1, XPA, HUS1, HUS1B, POLE, DDB1, POLD1, PNKP, BRCA2, RNF111, GTF2H2C, ERCC1, RAD23B, POLR1A, POLR1B, GTF2H4,
OGG1, ERCC2, UVSSA, TP53, USP44, USP7, NTHL1, POLK, GTF2H5, FANCC, ERCC3, RPA3, POLR2I, GTF2H3, FAN1, RPA4, POLD3, ERCC8, BRIP1, RAD23A, ERCC4, GTF2H2, CETN2, SLX4, COMMD1,
ERCC6, USP45, ATXN3, XAB2

Set: nucleotide-excision repair
A DNA repair process in which a small region of the strand surrounding the damage is removed from the DNA helix as an oligonucleotide. The small gap left in the DNA helix is filled in by the sequential action of DNA polymerase and DNA ligase. Nucleotide excision repair recognizes a wide range of substrates, including damage caused by UV irradiation (pyrimidine dimers and 6-4 photoproducts) and chemicals (intrastrand cross-links and bulky adducts). (Gene Ontology, GO_0006289)
Link: http://amigo.geneontology.org/amigo/term/GO:0006289
